Organism: Homo sapiens
Source: Gene Ontology annotations
Aspect: biological process
Evidence codes: IBA biological aspect of ancestor; IDA direct assay; IEA electronic annotation; IMP mutant phenotype; ISS sequence or structural similarity; NAS non-traceable author statement

Genes annotated directly (14):
- APOA4 (apolipoprotein A4): involved in, IDA PMID:16945374
- ATP7A (ATPase copper transporting alpha): involved in, ISS
- CCS (copper chaperone for superoxide dismutase): involved in, NAS PMID:31292775; IBA
- CYGB (cytoglobin): involved in, IDA PMID:34930834
- MB (myoglobin): involved in, IDA PMID:34679218; IBA
- MT3 (metallothionein 3): involved in, IDA PMID:12383939
- NOS3 (nitric oxide synthase 3): involved in, IDA (occurs in endothelial cell) PMID:19666465
- NQO1 (NAD(P)H quinone dehydrogenase 1): involved in, IDA PMID:15102952
- PARK7 (Parkinsonism associated deglycase): involved in, IDA PMID:24567322
- PRDX1 (peroxiredoxin 1): involved in, IBA
- PRDX2 (peroxiredoxin 2): involved in, IDA PMID:20978343; IBA; IEA
- SOD1 (superoxide dismutase 1): involved in, IDA PMID:16254550; IDA PMID:24567322; NAS PMID:31292775; ISS; 2 more
- SOD2 (superoxide dismutase 2): involved in, IMP PMID:16179351; IEA
- SOD3 (superoxide dismutase 3): involved in, IDA PMID:15761197; IBA

Complexes and other annotated entities (1):
- CCS-SOD1, oxidative stress response complex: involved in, NAS PMID:31292775

GO term: removal of superoxide radicals
Any process, acting at the cellular level, involved in removing superoxide radicals (O2-) from a cell or organism, e.g. by conversion to dioxygen (O2) and hydrogen peroxide (H2O2).
Identifier: GO:0019430
Synonyms: cellular detoxification of superoxide radicals; removal of O2-; removal of oxygen free radicals
Parent terms: is a superoxide metabolic process; is a cellular oxidant detoxification; part of cellular response to superoxide
